Organism: Mus musculus
Source: Gene Ontology annotations
Aspect: molecular function
Evidence codes: IDA direct assay

Genes annotated directly (1):
- Ep300 (E1A binding protein p300): enables, IDA PMID:27105113

GO term: histone butyryltransferase activity
Catalysis of the reaction: butyryl-CoA + histone = CoA + butyryl-histone.
Identifier: GO:0140069
Parent terms: is a peptide butyryltransferase activity; is a histone modifying activity
